Organism: Caenorhabditis elegans
Source: TransmiR v3, ChIP-seq

Level 1: binding at a predicted promoter (1):
- cel-mir-249

Transcription factor: mef-2 (MEF2 transcription factor homolog)
